# Congenital central hypoventilation syndrome

Organism: Homo sapiens
Source: Comparative Toxicogenomics Database

Marker or mechanism genes (4):
- EDN3 (endothelin 3): PMID 8696331
- GDNF (glial cell derived neurotrophic factor): PMID 9497256
- PHOX2B (paired like homeobox 2B): PMID 12640453, 14608649
- RET (ret proto-oncogene): PMID 12086152, 9497256

Identifier: MESH:C536209
